# PADI3

Organism: Homo sapiens
Source: Harmonizome dataset Pathway Commons Protein-Protein Interactions
Set type: interacting protein
Association: protein-protein associations from low-throughput or high-throughput protein-protein interaction data
Measurement: association by data aggregation

peptidyl arginine deiminase, type III. This gene encodes a member of the peptidyl arginine deiminase family of enzymes, which catalyze the post-translational deimination of proteins by converting arginine residues into citrullines in the presence of calcium ions. The family members have distinct substrate specificities and tissue-specific expression patterns. The type III enzyme modulates hair structural proteins, such as filaggrin in the hair follicle and trichohyalin in the inner root sheath, during hair follicle formation. Together with the type I enzyme, this enzyme may also play a role in terminal differentiation of the epidermis. This gene exists in a cluster with four other paralogous genes. [provided by RefSeq, Jul 2008] (NCBI Entrez Gene Database, 51702)

Genes (1):
MAP1LC3A

Link: http://www.ncbi.nlm.nih.gov/gene/51702
